Organism: Homo sapiens
Source: miEAA, NPInter precursor

microRNAs (2):
hsa-mir-122 hsa-mir-6807

microRNA set: RP11-30K9.5
